# Fibroblasts, Brain

Organism: Mus musculus
Source: singleCellBase
Tissue: Brain

Markers, PMID 31315047 (4):
Col1a2, Fn1, Col1a1, Dcn

Markers, PMID 32295886 (4):
Col1a Col3a Fgfr1 Fn1

Markers, PMID 32523990 (2):
Twist2 Col1a1

Papers: Conversion of Astrocytes and Fibroblasts into Functional Noradrenergic Neurons | Redefining the heterogeneity of peripheral nerve cells in health and autoimmunity | Generation of self-organized sensory ganglion organoids and retinal ganglion cells from fibroblasts
